Organism: Homo sapiens
Source: Enrichr library DisGeNET
Set type: genes associated with a disease
Resource: https://www.disgenet.org

Genes (11):
FLCN, SNHG14, GNB1, SRCAP, GNE, UBE3A, MED12, BPTF, EBF3, NSD1, RAI1

Set: Deficit in expressive language
